glyburide
Homo sapiens, DSigDB

Evidence: text mining of abstracts

Genes named with it (68):
- AGT (angiotensinogen): PMID 24402105, 21844078, 21874333, 23342762, 21603596, 23628292
- MTG1 (mitochondrial ribosome associated GTPase 1): PMID 20374259, 21058010, 21150294, 21155821, 24331420
- ABCG2 (ATP binding cassette subfamily G member 2 (JR blood group)): PMID 20064105, 22393122, 20350646, 23907487, 20159988, 20159988
- ST3GAL4 (ST3 beta-galactoside alpha-2,3-sialyltransferase 4): PMID 23509685, 21966160, 21281246, 23691349, 22363893, 20122979
- UBL4A (ubiquitin like 4A): PMID 23662138, 21713092, 21147013, 21147013, 21789888, 22224063
- PNPLA3 (patatin like domain 3, 1-acylglycerol-3-phosphate O-acyltransferase): PMID 23488724, 23868888, 20444939, 23592934, 23286943, 22078152
- CYGB (cytoglobin): PMID 22393122, 22561102, 21880017, 21213107, 21182938, 20690781
- G6PC1 (glucose-6-phosphatase catalytic subunit 1): PMID 21713092, 22224063, 19799987, 20506690, 23441481, 22178203
- BBS9 (Bardet-Biedl syndrome 9): PMID 23597896, 23146185, 21223635, 24137049, 23418678, 22940189
- KHSRP (KH-type splicing regulatory protein): PMID 20506690, 23441481, 22178203, 24384280, 24629597, 23102509
- HLP (hyperkeratosis lenticularis perstans): PMID 21084763, 24839071, 20690781, 20437462, 23845193, 22339447
- NONO (non-POU domain containing octamer binding): PMID 24657787, 22531249, 24402105, 20835230, 22216309, 24336017
- AKR1B1 (aldo-keto reductase family 1 member B): PMID 22919408, 23112417, 22456302, 22155162, 22192639, 24887259
- CYP2C8 (cytochrome P450 family 2 subfamily C member 8): PMID 21084763, 21336994, 21336994, 24839071, 24839071, 22853867
- INS (insulin): PMID 20148742, 20655424, 20974644, 23475736, 23179858, 20832736
- KCNJ11 (potassium inwardly rectifying channel subfamily J member 11): PMID 20352196, 23280795, 24480471, 23922448, 24114458, 20456845
- ABCC10 (ATP binding cassette subfamily C member 10): PMID 21940661, 23178930, 20616305, 22227202, 21865731, 21308994
- IL6 (interleukin 6): PMID 21925514, 21835486, 21835486, 24336785, 24948299, 24760747
- CDT1 (chromatin licensing and DNA replication factor 1): PMID 22426322, 21264098, 21264098, 20350646, 20350646, 23907487
- PPIG (peptidylprolyl isomerase G): PMID 21264108, 23806476, 21701639, 21182938, 23342762, 20427718
- CSF2RA (colony stimulating factor 2 receptor subunit alpha): PMID 22111064, 23275612, 20153753, 20553914, 21105909, 23537730
- SLC7A1 (solute carrier family 7 member 1): PMID 22013742, 23819304, 20731547, 21808586, 24043252, 20955211
- HBB (hemoglobin subunit beta): PMID 20512383, 21459309, 21289618, 20873244, 21966160, 24932223
- PRDX2 (peroxiredoxin 2): PMID 22787110, 22083559, 23399767, 21098040, 20038525, 24331420
- ATP8A2 (ATPase phospholipid transporting 8A2): PMID 22701748, 24048216, 22227202, 22242956, 23159416, 21187652
- WDTC1 (WD and tetratricopeptide repeats 1): PMID 19925786, 22028392, 24117345, 20139897, 21984445, 20858477
- SCN5A (sodium voltage-gated channel alpha subunit 5): PMID 23160238, 24114458, 22177998, 23488724, 21565835, 22291026
- CASP3 (caspase 3): PMID 21107131, 21952317, 24008440, 22111039, 22479390, 23284668
- AURKB (aurora kinase B): PMID 20977894, 19926919, 21238450, 21478408, 21557151, 22359479
- BCL2 (BCL2 apoptosis regulator): PMID 21800153, 23046319, 24008440, 22306773, 22479390, 23284668
- KCNJ8 (potassium inwardly rectifying channel subfamily J member 8): PMID 23405222, 23922448, 20456845, 23275612, 22410194, 22462239
- PLXNA3 (plexin A3): PMID 20444021, 23273975, 20199137, 23212178, 22078152, 20346369
- SCD (stearoyl-CoA desaturase): PMID 22186619, 22186619, 23513730, 23513730, 23284668, 22884808
- ABCA1 (ATP binding cassette subfamily A member 1): PMID 22366262, 22399138, 22399138, 23273975, 22190590, 20421591
- MMP14 (matrix metallopeptidase 14): PMID 22031841, 23785074, 24676911, 22359479, 23470198, 24948073
- DPP4 (dipeptidyl peptidase 4): PMID 22837904, 21345931, 21727749, 22221000, 21488586, 21892746
- IKZF1 (IKAROS family zinc finger 1): PMID 20616305, 24845199, 22636679, 20332186, 23082064, 20590607
- PLAT (plasminogen activator, tissue type): PMID 24193798, 22707989, 22994227, 20045213, 20045213
- HTR4 (5-hydroxytryptamine receptor 4): PMID 24513135, 24675150, 24675150, 24675150, 21156170, 24730248
- EDN1 (endothelin 1): PMID 21513710, 21603596, 20332186, 20643226, 21346392, 21346392
- ASRGL1 (asparaginase and isoaspartyl peptidase 1): PMID 23691349, 22363893, 20122979, 24867503, 24374436, 23964177
- CBS (cystathionine beta-synthase): PMID 20473379, 21612157, 20450253, 22340160, 20149843
- VTRNA1-1 (vault RNA 1-1): PMID 22884438, 20955360, 22613014, 20025953, 22441600, 23470198
- RHO (rhodopsin): PMID 22345512, 22383396, 22039232, 24114535, 22445555, 24948324
- OPTN (optineurin): PMID 24285369, 24150606, 21190866, 20102442, 24948324
- TNF (tumor necrosis factor): PMID 22745684, 22387180, 21925514, 24336785, 24991532, 24760747
- ROS1 (ROS proto-oncogene 1, receptor tyrosine kinase): PMID 22590743, 22895566, 21880017, 21565835, 22277722
- CBL (Cbl proto-oncogene): PMID 21195133, 21477042, 20938219, 23008696, 23483194, 23483194
- LDHA (lactate dehydrogenase A): PMID 21187869, 20399902, 20080259, 23662138, 21994476, 21994476
- ABCC9 (ATP binding cassette subfamily C member 9): PMID 22165413, 21421823, 20847183, 20102598, 21527399, 23436329
- MPO (myeloperoxidase): PMID 21316351, 21401719, 21503158, 21554121, 20950601, 23716892
- GCG (glucagon): PMID 21409314, 20526441, 20526441, 20138556, 22474124, 22186619
- ISYNA1 (inositol-3-phosphate synthase 1): PMID 22031841, 21554121, 24059418, 22359652, 22155162, 21155821
- ADCY8 (adenylate cyclase 8): PMID 23488860, 24388884, 23270994, 21615388, 22415212, 20590607
- GPX1 (glutathione peroxidase 1): PMID 21808586, 23033987, 21503158, 21689107, 20931083, 20559501
- SLC17A5 (solute carrier family 17 member 5): PMID 22577407, 20080259, 24374436, 24855042, 21461145, 23485614
- MAPK3 (mitogen-activated protein kinase 3): PMID 21800153, 21321313, 20860660, 23218803, 24948299, 20149843
- MMP9 (matrix metallopeptidase 9): PMID 22994227, 22994227, 23714264, 24072459, 24072459, 21946432
- ATP1B1 (ATPase Na+/K+ transporting subunit beta 1): PMID 20159988, 21653873, 19542183, 23284668, 21098040, 23716880
- INSR (insulin receptor): PMID 20814548, 20814548, 24453306, 21557151, 24477542
- GCK (glucokinase): PMID 22732296, 23263772, 22928571, 21236249, 20506690, 22178203
- SOD1 (superoxide dismutase 1): PMID 22013742, 21608438, 20955211, 21454169, 22441600, 22622455
- CASP1 (caspase 1): PMID 22531249, 22216309, 24336017, 24948299, 24285499, 24114535
- DDR2 (discoidin domain receptor tyrosine kinase 2): PMID 21461239, 21238450, 22474124, 22493554, 24247737, 23285278
- SLC25A20 (solute carrier family 25 member 20): PMID 23486576, 21262200, 20507704, 22491148, 21275173, 20873422
- NFKBIL1 (NFKB inhibitor like 1): PMID 20540932, 20540932, 23121773, 23121773, 22982504, 22982504
- ABCC2 (ATP binding cassette subfamily C member 2): PMID 20538722, 20538722, 19853032, 21824448, 21824448
- HSD11B1 (hydroxysteroid 11-beta dehydrogenase 1): PMID 23569963, 20237590, 22867521, 22190590, 23828271, 20421591
